NSC 663284
Homo sapiens, DSigDB

Evidence: ChEMBL activity

Targets (5):
- BLM (BLM RecQ like helicase): Potency 5011.9 nM; Potency 3548.1 nM; Potency 5759.1 nM
- CASP1 (caspase 1): Potency 6309.6 nM; Potency 2511.9 nM
- CYP3A4 (cytochrome P450 family 3 subfamily A member 4): Potency 2511.9 nM
- MAPT (microtubule associated protein tau): Potency 12589.3 nM
- TP53 (tumor protein p53): Potency 5011.9 nM; Potency 3162.3 nM
